# response to magnesium ion

Organism: Caenorhabditis elegans
Source: Gene Ontology annotations
Aspect: biological process
Evidence codes: IEA electronic annotation; IGI genetic interaction; IMP mutant phenotype

Any process that results in a change in state or activity of a cell or an organism (in terms of movement, secretion, enzyme production, gene expression, etc.) as a result of a magnesium ion stimulus.

Genes annotated directly (6):
- che-1 (C2H2-type domain-containing protein;Transcription factor che-1): involved in, IMP PMID:19523832
- cnnm-1 (Metal transporter cnnm-1): involved in, IGI with cnnm-3 PMID:27564576; IEA
- cnnm-3 (Metal transporter cnnm-3): involved in, IGI with cnnm-1 PMID:27564576; IEA
- gcy-22 (Receptor-type guanylate cyclase gcy-22): involved in, IMP PMID:19523832
- gcy-6 (Receptor-type guanylate cyclase gcy-6): involved in, IGI with gcy-7 PMID:19523832; IMP PMID:19523832; IEA
- gcy-7 (Guanylate cyclase;Receptor-type guanylate cyclase gcy-7): involved in, IGI with gcy-6 PMID:19523832; IEA

Identifier: GO:0032026
Parent terms: is a response to metal ion
